Organism: Rattus norvegicus
Source: Gene Ontology annotations
Aspect: biological process
Evidence codes: IEA electronic annotation; ISO sequence orthology

Genes annotated directly (2):
- Bax (BCL2 associated X, apoptosis regulator): involved in, ISO
- Nfkbiz (NFKB inhibitor zeta): involved in, IEA; ISO

GO term: B cell receptor apoptotic signaling pathway
An extrinsic apoptotic signaling pathway initiated by the cross-linking of an antigen receptor on a B cell.
Identifier: GO:1990117
Synonyms: B cell receptor extrinsic apoptotic signaling pathway
Parent terms: is a B cell receptor signaling pathway; is a extrinsic apoptotic signaling pathway; part of B cell apoptotic process
